vacuolar acidification (GO:0007035)
Drosophila melanogaster, FlyEnrichr library GO Biological Process GeneRIF Predicted zscore

Set type: genes predicted for the term from their co-expression with genes already linked to it

Genes (98):
14-3-3zeta, 2mit, 5-HT1A, 5-HT2B, Ace, Actbeta, Ae2, Alk, alphaSnap, Apc, Aplip1, Appl, Atpalpha, bchs, beat-Ia, brp, bun, bves, C3G, Cadps, CaMKII, CASK, Cds, cmpy, comt,
Cow, cpx, Dap160, Ddc, Dh44-R1, eIF4EHP, fred, futsch, fwe, Galphao, Gfrl, Ggamma1, Graf, hook, Hs3st-A, Hs3st-B, Ide, jeb, Klp64D, Klp68D, Lar, Lis-1, Lrp4, mei-P26, mGluR,
miple1, Nep3, Nlg2, Nlg3, Nrx-1, nwk, Oamb, Octalpha2R, Patronin, Pde6, pHCl-1, pigs, Pka-C1, Plc21C, ps, Pur-alpha, Pvf3, Rab3, RabX4, Rbfox1, Rbp, Rop, rut, sbr, SCAR,
Scgbeta, Schip1, Sema1a, Shal, shep, shi, Sik2, slgA, Snap25, sNPF, stmA, Syn, Synj, Syt1, Syt4, Tace, tau, Ten-a, tow, Tusp, unc-104, unc-13, wkd
